GO term: mismatch repair complex
Species: Canis lupus familiaris
Database: Gene Ontology annotations
Description: Any complex formed of proteins that act in mismatch repair.
Identifier: GO:0032300
Parent terms: is a protein-containing complex; part of intracellular anatomical structure
Child terms with annotated genes: MutSalpha complex (3); MutSbeta complex (2); MutLalpha complex (3); MutLbeta complex (2); MutLgamma complex (2)
Aspect: cellular component
Evidence codes: IBA biological aspect of ancestor; IEA electronic annotation

Genes annotated directly (4):
- MLH1 (mutL homolog 1): part of, IEA
- MLH3 (mutL homolog 3): part of, IEA; IBA
- PMS1 (PMS1 homolog 1, mismatch repair system component): part of, IEA; IBA
- PMS2 (PMS1 homolog 2, mismatch repair system component): part of, IEA

Further genes annotated to more specific terms (4):
MSH2, MSH5, MSH3, MSH6
